Organism: Homo sapiens
Source: miEAA, miRPathDB GO Biological process mature

microRNAs (21):
- hsa-miR-378b
- hsa-miR-107
- hsa-miR-133b
- hsa-miR-296-5p
- hsa-miR-181a-5p
- hsa-miR-125a-5p
- hsa-miR-200b-3p
- hsa-miR-422a
- hsa-miR-495-3p
- hsa-miR-378a-3p
- hsa-miR-184
- hsa-miR-27a-3p
- hsa-miR-29b-3p
- hsa-miR-138-5p
- hsa-miR-324-5p
- hsa-miR-126-3p
- hsa-miR-200c-3p
- hsa-miR-206
- hsa-miR-34c-5p
- hsa-miR-34a-5p
- hsa-miR-199a-3p

microRNA set: cellular response to vascular endothelial growth factor stimulus
